Organism: Homo sapiens
Source: Enrichr library Cancer Cell Line Encyclopedia
Set type: genes highly expressed in a cancer cell line relative to other lines
Resource: https://portals.broadinstitute.org/ccle/home

Genes (86):
- NACAD (NAC alpha domain containing)
- NXPH2 (neurexophilin 2)
- LRRC4B (leucine rich repeat containing 4B)
- TNFSF4 (TNF superfamily member 4)
- SLC12A5 (solute carrier family 12 member 5)
- ENG (endoglin)
- KIFAP3 (kinesin associated protein 3)
- RASD2 (RASD family member 2)
- GPM6A (glycoprotein M6A)
- TIGD6 (tigger transposable element derived 6)
- HOXD10 (homeobox D10)
- SPINK6 (serine peptidase inhibitor Kazal type 6)
- RASGRP3 (RAS guanyl releasing protein 3)
- ADRA1D (adrenoceptor alpha 1D)
- PCDH10 (protocadherin 10)
- TUBA3C (tubulin alpha 3c)
- SNHG28 (small nucleolar RNA host gene 28)
- TMEFF2 (transmembrane protein with EGF like and two follistatin like domains 2)
- IL18BP (interleukin 18 binding protein)
- MRAP2 (melanocortin 2 receptor accessory protein 2)
- SUCNR1 (succinate receptor 1)
- MYL2 (myosin light chain 2)
- LHX9 (LIM homeobox 9)
- DIRAS3 (DIRAS family GTPase 3)
- SYNDIG1 (synapse differentiation inducing 1)
- PDGFD (platelet derived growth factor D)
- MKX (mohawk homeobox)
- AQP1 (aquaporin 1 (Colton blood group))
- NLGN4Y (neuroligin 4 Y-linked)
- RGS5 (regulator of G protein signaling 5)
- LOC100506974 (uncharacterized LOC100506974)
- CFAP45 (cilia and flagella associated protein 45)
- ODAD2 (outer dynein arm docking complex subunit 2)
- LRRC17 (leucine rich repeat containing 17)
- DLGAP4 (DLG associated protein 4)
- TPSG1 (tryptase gamma 1)
- MARCHF8
- SHISA3 (shisa family member 3)
- SH3BP5L (SH3 binding domain protein 5 like)
- PCDHB3 (protocadherin beta 3)
- TLE4 (TLE family member 4, transcriptional corepressor)
- FBXW5 (F-box and WD repeat domain containing 5)
- LINC01711 (long independently transcribed non-coding RNA 1711)
- LOC100507642
- LOC100499489
- HOXD11 (homeobox D11)
- RUFY2 (RUN and FYVE domain containing 2)
- SPDL1 (spindle apparatus coiled-coil protein 1)
- SARDH (sarcosine dehydrogenase)
- FABP3 (fatty acid binding protein 3)
- LINC02901 (long independently transcribed non-coding RNA 2901)
- TDO2 (tryptophan 2,3-dioxygenase)
- MPP7 (MAGUK p55 scaffold protein 7)
- GPR17 (G protein-coupled receptor 17)
- TUBG2 (tubulin gamma 2)
- NEFL (neurofilament light chain)
- COX7B2 (cytochrome c oxidase subunit 7B2)
- PRND (prion like protein doppel)
- DCLK2 (doublecortin like kinase 2)
- ANGPTL7 (angiopoietin like 7)
- MAP1LC3C (microtubule associated protein 1 light chain 3 gamma)
- CSPG4 (chondroitin sulfate proteoglycan 4)
- TBXA2R (thromboxane A2 receptor)
- BEND2 (BEN domain containing 2)
- HECW1 (HECT, C2 and WW domain containing E3 ubiquitin protein ligase 1)
- LOC100506480
- ROBO4 (roundabout guidance receptor 4)
- FSTL3 (follistatin like 3)
- MYH3 (myosin heavy chain 3)
- ZIC4 (Zic family zinc finger 4)
- ZDHHC1 (zDHHC palmitoyltransferase 1)
- LOC100289341
- PALM (paralemmin)
- ZIC1 (Zic family zinc finger 1)
- PGF (placental growth factor)
- UNC5C (unc-5 netrin receptor C)
- ATP6V1G3 (ATPase H+ transporting V1 subunit G3)
- LOC283404
- KRTAP4-12 (keratin associated protein 4-12)
- NGEF (neuronal guanine nucleotide exchange factor)
- SLC5A12 (solute carrier family 5 member 12)
- CPA1 (carboxypeptidase A1)
- SSNA1 (SS nuclear autoantigen 1)
- DES (desmin)
- LETM2 (leucine zipper and EF-hand containing transmembrane protein 2)
- PCDHB9 (protocadherin beta 9)

Set: A172 CENTRAL NERVOUS SYSTEM
